# HOXD11 (homeobox D11)

Organism: Homo sapiens
Source: ChEA3 tissue library, lung
Content: genes co-expressed with the factor in samples of this tissue

Co-expressed genes (300):
RP11-474G23.1, TROAP, DAP3, DDX12P, KIF4B, CTD-2139B15.1, AC005307.3, VAX2, BOLA2P1, CDCA3, AC006486.9, RP11-109L13.5, PITX3, RP11-475E11.9, AURKB, AC006538.4, OR8B9P, KHDC4, SRSF10, RP11-49P4.7, PTCD3, CALR3, DAMA-236L13.20, GBX2, DHX37,
OR10AE3P, RTEL1, HJURP, RAD51AP1, RP5-862P8.3, CTB-14A14.2, ID3, H2BC13, HAPLN2, LRPPRC, ATXN7L2, RCC1, HOXD9, CRH, CTB-60B18.22, KLF2P3, CT62, WDR4, H2AC10P, RP11-22B23.1, ACAD9, RRP7BP, EZH2, WDR70, AF131216.1,
EXOSC3, AC145212.1, RAD54L, HCG4P5, TCHH, CTPS1, UNCX, NOP2, H2BC7, BRME1, ABCC11, RBM15, TAF13, RP11-977G19.10, HNRNPA2B1, ZNRF2P3, RFC5, GARIN5A, ADGRF3, RPS6KB2, CHTF18, SACK1D, SRSF2, UBE2C, DNAJC11,
PPAN, H2AC3P, CCDC137, RP11-77K12.1, MAP3K14, EMG1, RBM19, GPHN, DLX2, FEV, PMS2P1, ST7L, FANCA, KCNK15, RBM39, C19orf81, RRM2, CCR10, AJM1, SLC45A1, SULT4A1, VSIG8, GAPDH, NPY, NUP43,
CCDC142, KCTD13, ADRA2C, GATA4, PUS7, PMS2P4, MECR, SMG5, UFSP1, CKS1B, DDX27, TRMT11, TFPI2, XXBAC-BPG246D15.9, DNAAF19, AC004987.10, H2BC15, LNP1, AC018712.2, ARMH4, TEKT4P2, H4C3, ANAPC7, RIPPLY2, C2CD4C,
MAGOHB, PEX14, CDCA8, H2AC11, UBE2S, MYBBP1A, CDCA2, RP11-96L14.8, H2BC4, RPS21, ITFG2, SYCP2L, IFT80, H4C16, WT1, FANCG, MELK, PDSS1, TRAIP, NOP58, DDN, H3C8, GJB7, RMND1, RP1-169K13.3,
PKMYT1, KIFC1, MYO19, PUS1, HOXD3, TPM3, DDX11, ARHGEF39, DBF4B, PAX3, SINHCAF, PPAT, RP11-196G11.1, PSMD1, PRPF38B, ZNF786, RP11-33B1.1, FOXL2, TFAP2A, RP11-1021N1.1, SNAP25, IQGAP3, AC141586.5, ZNF775, CDC6,
RBM14-RBM4, TAF2, RNGTT, CROCCP2, ANKRD63, NDOR1, PMF1-BGLAP, USP39, PANK4, CIP2A, MEOX1, DCUN1D4, RAD1, BUB1, SART3, PHOSPHO2, MSH2, THUMPD2, FAM117A, PRKDC, NOM1, FBF1, RP11-140C5.3, RFC3, PHF20,
KLF14, DDX31, TMEM217, PMS2, KREMEN2, AC093838.4, MCM10, HOXD10, SPMAP2L, WRAP53, FZR1, NUP35, NPHP3-ACAD11, MAT2A, FAM86GP, UBE2T, RP11-613H2.3, ISYNA1, RP11-262H14.5, CLNS1A, ISL2, ARL14, NCAPG2, C5orf34, ADCK5,
ALG8, METTL1, MCIDAS, FLAD1, IGF2BP3, POLR2A, H4C8, FIGNL2, RP1-34B20.21, SRRM1, CEP85, CDX2, USP21, AC104532.2, HOXA11, KCNQ2, NAGS, GDF9, CTD-3105H18.16, MMP17, HROB, RP11-53M11.5, TMEM259, DIAPH3, IGHMBP2,
TFAP2C, RNF121, ZNF852, FANCL, RP11-446E24.4, ZNF767P, SOX3, MNAT1, NCAPD3, PIBF1, INCENP, CTC-512J12.6, ZNF586, HELLS, AL121578.7, UNC93B4, H4C5, DDX20, BRD8, ENO3, DCAF8, SUV39H2, RPS15, TGIF1, RP11-209A2.1,
TOE1, TIGAR, MATN1, CLTA, RP5-874C20.8, SYT6, PPP6R3, EXOSC10, PPIA, DNAJA1, POLR1E, RNF216, RP1-313L4.4, C12orf57, H1-10, POLQ, FAHD2A, SEMA4D, AUP1, TRIM37, RINT1, GPR19, MRPS30, RRP9, OTP
